Phenotype: abolished mitotic chromosome condensation
Species: Schizosaccharomyces pombe
Database: PomBase single-locus phenotype annotations
Description: A cellular process phenotype observed in the vegetative growth phase of the life cycle in which mitotic chromosome condensation does not occur over all or part of the chromosomes.
Identifier: FYPO:0003844
Synonyms: abolished mitotic chromosome condensation during vegetative growth; mitotic chromosome condensation abolished
Parent terms: is a abnormal mitotic chromosome condensation; is a DNA metabolism phenotype during vegetative growth; is a abnormal metabolic process during vegetative growth

Genes whose perturbation gives this phenotype (3):
- bir1 (survivin Bir1): bir1delta (deletion, microscopy) PMID:10571085
- cut15 (karyopherin alpha Cut15): cut15-85 (amino_acid_mutation, Knockdown, microscopy) PMID:9740803; cut15-122 (amino_acid_mutation, Knockdown, microscopy) PMID:9740803
- cut14 (condensin complex SMC subunit Smc2): cut14-Y1 (amino_acid_mutation, Not assayed or wild type, microscopy) PMID:22645654
